Phenotype: normal poly(A)+ mRNA export from nucleus
Species: Schizosaccharomyces pombe
Database: PomBase single-locus phenotype annotations
Description: A transport phenotype observed in the vegetative growth phase of the life cycle in which the export of polyadenylated mRNA from the nucleus is normal.
Identifier: FYPO:0003027
Synonyms: normal poly(A)+ mRNA export from nucleus during vegetative growth
Parent terms: is a normal cellular process during vegetative growth

Genes whose perturbation gives this phenotype (8):
- crp79 (poly(A)-binding protein Crp79): crp79::ura4+(nt375-1953) (disruption, Not assayed or wild type, microscopy) PMID:12181330
- dss1 (proteasome regulatory particle lid subunit Dss1): dss1delta (deletion, microscopy) PMID:18023413
- npp106 (nucleoporin Npp106): npp106-1 (unknown, Not assayed or wild type, microscopy) PMID:9372936
- pabp (major poly(A) binding protein Pabp/Pab1): pabpdelta (deletion, microscopy) PMID:12112233
- rae1 (nucleoporin Rae1): rae1-167 (unknown, Not assayed or wild type, microscopy) PMID:9372936
- rpn11 (proteasome regulatory particle lid subunit RPN11): pad1-1 (amino_acid_mutation, Not assayed or wild type, microscopy) PMID:18023413
- rpn12 (proteasome regulatory particle lid subunit RPN12): mts3-1 (unknown, Not assayed or wild type, microscopy) PMID:18023413
- rpt2 (proteasome regulatory particle base subunit RPT2): mts2-1 (unknown, Not assayed or wild type, microscopy) PMID:18023413
